Organism: Candida tropicalis MYA-3404
Source: Gene Ontology annotations
Aspect: molecular function
Evidence codes: IEA electronic annotation

Genes annotated directly (2):
- AHA1 (Aha1p): enables, IEA
- HCH1 (Hch1p): enables, IEA

GO term: ATPase activator activity
Binds to and increases the activity of an ATP hydrolysis activity.
Identifier: GO:0001671
Synonyms: ATPase stimulator activity
Parent terms: is a molecular function activator activity
